Organism: Mus musculus
Source: Enrichr library MGI Mammalian Phenotype 2017
Set type: genes associated with a phenotype

Genes (35):
- Adcy3 (adenylate cyclase 3)
- Agpat2 (1-acylglycerol-3-phosphate O-acyltransferase 2)
- Agtr2 (angiotensin II receptor, type 2)
- Arrdc3 (arrestin domain containing 3)
- Bmal1 (basic helix-loop-helix ARNT like 1)
- Bscl2 (BSCL2 lipid droplet biogenesis associated, seipin)
- Ccdc3 (coiled-coil domain containing 3)
- Ccny (cyclin Y)
- Cnot3 (CCR4-NOT transcription complex, subunit 3)
- Esrra (estrogen related receptor, alpha)
- Fgf21 (fibroblast growth factor 21)
- Fmo5 (flavin containing monooxygenase 5)
- Foxo6 (forkhead box O6)
- Fto (FTO alpha-ketoglutarate dependent dioxygenase)
- G0s2 (G0/G1 switch gene 2)
- Hif1an (hypoxia-inducible factor 1, alpha subunit inhibitor)
- Maf1 (MAF1 homolog, negative regulator of RNA polymerase III)
- Mfsd2a (MFSD2 lysolipid transporter A, lysophospholipid)
- Ncoa3 (nuclear receptor coactivator 3)
- Ncor1 (nuclear receptor co-repressor 1)
- Ncor2 (nuclear receptor co-repressor 2)
- Nos3 (nitric oxide synthase 3, endothelial cell)
- Nr1h4 (nuclear receptor subfamily 1, group H, member 4)
- Nr2c2 (nuclear receptor subfamily 2, group C, member 2)
- Pck1 (phosphoenolpyruvate carboxykinase 1, cytosolic)
- Phf2 (PHD finger protein 2)
- Plin1 (perilipin 1)
- Pparg (peroxisome proliferator activated receptor gamma)
- Rapgef3 (Rap guanine nucleotide exchange factor (GEF) 3)
- Rbl1 (RB transcriptional corepressor like 1)
- Samd4 (sterile alpha motif domain containing 4)
- Sertad2 (SERTA domain containing 2)
- Sra1 (steroid receptor RNA activator 1)
- Tgfb1 (transforming growth factor, beta 1)
- Trib1 (tribbles pseudokinase 1)

Gene list: MP:0009133 decreased white fat cell size
